Amelia involving the lower limbs
Homo sapiens, Human Phenotype Ontology gene annotations

Complete or near-complete absence of a leg.

Identifier: HP:0009818
Parent terms: is a Aplasia/hypoplasia involving bones of the lower limbs; is a Amelia; is a Transverse terminal lower limb defect

Genes with this phenotype in their diseases (1):
- CDH11 (cadherin 11): Branchioskeletogenital syndrome (ORPHA:1299, very rare)
